eNoSC complex
Homo sapiens, HGNC gene groups

Glucose deprivation reduces rRNA synthesis. An energy-dependent change in the NAD+/NADH ratio regulates the eNoSC complex, allowing it to couple the changing energy status with the level of rRNA transcription by regulating the epigenetic status of rRNA clusters. eNoSC promotes the restoration of energy balance and protects cells from energy deprivation-induced apoptosis. References: PMID:21471221, PMID:27149924.

Identifier: HGNC group 1477

Members (3):
- RRP8 (ribosomal RNA processing 8)
- SIRT1 (sirtuin 1)
- SUV39H1 (SUV39H1 histone lysine methyltransferase)
